RNA polymerase I transcription regulator complex
Candida parapsilosis CDC317, Gene Ontology annotations

A transcription factor complex that acts at a regulatory region of a gene transcribed by RNA polymerase I.

Identifier: GO:0000120
Parent terms: is a transcription regulator complex; is a nuclear protein-containing complex; part of nucleolus
Aspect: cellular component
Evidence codes: IEA electronic annotation

Genes annotated directly (2):
- CPAR2_212200 (uncharacterized protein): part of, IEA
- TBP1 (TATA-binding protein): part of, IEA
